Gene list: EFM19
Species: Homo sapiens
Database: Harmonizome dataset DepMap CRISPR Gene Dependency
Description: Breast Invasive Ductal Carcinoma cell line (Cancer Dependency Map)
Link: https://depmap.org/portal/cell_line/ACH-000330
Set type: cell line
Association: gene-cell line associations by sensitivity of cell line to gene knockdown
Measurement: relative cell proliferation

Genes (1027):
SERPINE3, CORIN, CFAP58, BTBD8, OR6T1, SPARCL1, ZNF652, CPLX1, KAT6B, SLC10A4, ADCY7, ZMAT3, NKIRAS2, TRPS1, KIR2DL4, PPP1R14A, ANXA11, PREP, CDH19, CPT1C, BLCAP, PCGF3, MYO1D, SPMAP2L, ESR1,
PITX1, LAPTM4B, MEI4, LECT2, CTNNA2, ATAT1, PRPSAP2, TLX1, RGSL1, GPATCH2L, CDKN1A, ITGB1BP2, LRMDA, ERLEC1, SPDEF, PFKFB2, MBOAT4, RAP2C, TSPYL2, PTK2B, EMP2, SPNS2, RAB11B, RBL2, NPR1,
ZNF483, CGA, STK25, DZIP1L, LRRC38, MANSC1, IDH2, HPCA, NRBP2, CACNA1F, KRT25, KLHL18, CAMK2G, STRA6, TMEM18, PODXL, BTBD6, NAP1L5, THEM6, GPR31, ISLR, ORMDL3, SBSN, MTARC1, TMEM235,
BRSK2, TP53I13, HS6ST3, CNGA4, FBXW2, ADAMTSL1, LRRCC1, ZG16, LMAN2L, OAS1, ZNF414, MOS, ZRANB1, FTO, GNG13, PCDH1, SLC2A6, REG3G, PTRH1, ZNF704, SLPI, AMACR, DCTPP1, NUDT3, DEGS1,
SLC44A4, DAPP1, DUSP13B, R3HDM4, KCTD15, TAP2, ZNF696, DHRS11, RNF103, HYAL1, SPINDOC, TK2, MPEG1, AAK1, S100A2, NCOR2, TAF15, CCDC150, TREML1, UBASH3A, TLE5, PARP3, PCDHA4, CRLF3, DTX4,
FPR3, INHBA, LIMK1, ENTPD3, TMEM134, B9D1, PRSS12, BCL6, LAMA1, CILK1, ZDHHC23, ATP8B3, TMED3, MYH1, RHBDL1, SLC22A8, CCDC71, DNM1, LGALS3BP, DMD, NR4A3, PDE6B, KRT10, ZFP69B, KRT28,
MLNR, IL27, DYNLT3, IL40, ATP10D, ATXN1, LAP3, TAPBPL, SDCBP, SFTPD, NUCB1, COQ8A, MASP1, ZNF433, FLOT1, ARHGAP23, GPHA2, NAGLU, CYP4A22, GNAT2, NPAS4, ANGPTL1, APAF1, GDAP1L1, TAGAP,
MINDY1, OR2A5, XKR7, ZNF121, SUSD5, KRT24, GYS2, BLOC1S6, C6orf132, FZD6, ADH1B, SCHIP1, MAGEH1, KDR, TUFT1, CAPG, CXCR2, AWAT2, NKD1, ZMIZ1, PIK3R2, SRSF5, BEST4, ABCC8, LASP1,
NF2, ZNF771, CDNF, SIGLEC9, GANC, CFB, CRIM1, BCL2L10, PRSS35, SCT, CCRL2, MAVS, C18orf32, MRM1, ZC3H12B, COA8, CXCL12, TEX38, PPP1R1B, ZNF691, NUP42, ACAD10, SYT12, TAS2R41, STK24,
MMP9, AVPR2, HCAR2, SNX32, FOXA1, TRIM41, TAOK2, ENAM, EPPIN, TNS1, KLHL30, NAA11, P3H4, REXO4, ZNF689, ZNF747, OR6A2, FAM186B, TMEM250, TFAP2C, SPMIP9, MNT, EXOC3L1, TOR1AIP1, DLK2,
CDKN2C, OR2F2, SPATA13, PPM1L, TMED8, KIF1B, TSSC4, CD9, ARVCF, TBC1D8, AKT2, TESK1, PPP3R2, TMEM109, SERPINA1, GATA3, RHBDD2, ATP1B4, MPV17L, SYP, RNF39, RGS12, ZDHHC20, FUZ, GNRH2,
PDHX, SGTA, SLC68A1, SLC14A2, GFRA1, AKT1, PAPOLA, BNC2, SIGLEC1, TMED4, VTCN1, C17orf107, SLC22A10, FOSL2, GNAT1, RIN1, RNF17, SYT1, ZNF7, TMEM128, DYNLT4, PACS2, TRIM27, CLDN18, ITGA11,
XK, ALDH2, SLC29A2, SOSTDC1, NUDT19, RIMS2, CFAP299, COL6A2, METTL2B, ARHGAP25, GIPC2, DYRK4, ANKRD61, LGI3, ADPRS, ASAP1, ADH7, PLAC9, LHX1, SOCS2, KASH5, IGSF3, TSPAN2, APC2, LARP7,
MBD3, C9orf43, SCARA3, HERC3, ADCY5, FCAR, SPATA18, ZAR1, CCR7, GNA15, RARA, PREX1, UBR2, FBXL8, ST8SIA1, SPINK8, SAP30, ABCA7, KLHL4, PLBD2, DHRS4, CLEC4G, KRT26, TSLIG3C, RDM1,
MUC21, PADI2, SNX18, CREB3, ARHGAP18, CUTA, TSPO, LAMTOR1, AAAS, VSIR, APOC2, SSR4, C6orf120, TULP2, UBQLN2, ANKRD54, C4BPA, STARD8, GSDMB, APBB2, ATXN3, ZNF416, CD93, PITPNM1, TMEM54,
SERPINB8, EOLA1, PTCH2, MOV10L1, SYPL2, ISM2, GP9, RNASE1, RYR1, ANKRD17, PTPRT, FDFT1, KCNMA1, SOX3, FSCN3, RFX1, PLXNA1, CDK13, QSER1, SLC22A7, GNG3, CYLD, TM6SF1, LYSMD1, KCND1,
SNCB, CD33, DHRS7B, RAB6B, TRIP12, VRTN, RNF148, GRHL2, AHNAK, ZFP57, RIPK2, OBSL1, MLLT3, CAPN1, PTBP3, C8G, GRK6, TPMT, CD180, RASEF, CRYL1, CSMD2, AKNAD1, SQLE, HENMT1,
HLA-E, ERI3, TMCC3, G3BP2, CSKMT, PPFIA3, CHRND, SNX4, CACNA1G, WDR54, C19orf73, PRKCB, WDR87, APOM, GAS2L2, MUS81, ONECUT3, DSG4, SLC4A10, UBXN6, CALHM4, HGF, TICAM2, RAD54L, ZNF768,
AKAP1, SHISA2, KRTAP20-2, CAPN3, PKP2, AHSG, SLC18A1, PHYH, TAB3, CUL9, OLFM1, DUSP12, BNC1, SEC24D, GLIPR1L1, MYO18B, WFDC12, TMEM143, SIGLEC12, ZNF225, FOXJ2, USP4, STAR, OR10W1, KCNA10,
TRERF1, GFRA3, KLHDC7A, BBIP1, MTERF4, AKR1D1, SLC6A17, FBXO34, TBX3, BTC, PACS1, KLHDC8B, CDHR1, RTN4IP1, MAGEA6, ABCC9, ZNF638, REC8, HOPX, ASPG, DENND2A, SNX20, HM13, GC, SDK2,
DNAAF5, NAALADL1, ZNF136, VSTM2A, GALNT16, FCRLA, MYOM3, HSD3B7, DZANK1, NMNAT2, LMX1B, GZMM, MORN5, EIF4ENIF1, P2RY14, KDM7A, MOAP1, ZNF48, NCCRP1, PAFAH1B3, PLA2G7, VSIG10L, THOP1, PCDHGC5, PEX39,
SLC22A14, UBL4B, ACY3, FAM135A, MAP10, CA3, GZF1, ASH1L, MEI1, MTTP, TMPRSS11E, OR5AS1, ELOA, LPAR4, RAB17, TASP1, EAF2, SLC9A3, ANKRD31, PPIL3, DCAF11, TFAP2A, TEX264, TTC9C, PTPN9,
NINJ1, AGO1, NKAIN2, HAPLN1, LZTFL1, GPATCH2, ZYX, GRM8, CDCA3, USP33, TNFRSF10A, S100A5, KIAA1671, BARHL2, PLEKHF2, FAM13A, BRPF1, NUDT8, NEBL, H1-4, ART5, KCNQ3, UPB1, CANT1, ALDH1L1,
GOLGB1, ZNF549, ZNF22, OIT3, CATSPER2, LPAR3, CNTNAP4, BCORL1, SFRP4, MFSD1, KIF7, NENF, ANKRD23, PLEKHM2, IGSF5, FPR1, RHOD, KIF26B, CFAP119, NRARP, ZNF841, KRTAP4-4, OGDHL, TMEM266, MYBPHL,
KRT32, FOXM1, HCST, JMJD8, OBSCN, VAMP8, SP2, ABHD15, LRRC30, VOPP1, PRPH2, FEM1C, DOC2A, ITGB8, CLDN20, ACSM5, ACSF2, POGZ, SPATA31G1, C1QTNF9B, CFAP65, SMAD2, CIB2, FAM222B, FBXO4,
OR13A1, OR52B2, NOXA1, SZRD1, CLDN1, CASS4, PLAC1, CCDC87, DHH, ENPP7, STARD3, PAPLN, CLEC4D, CCDC80, ZNF260, MGMT, PATL1, SPAG8, PLSCR4, AIFM3, CDC42SE1, CYP46A1, PIK3C2B, C1orf35, MOSPD1,
GNMT, SH3BP5, SH2B1, RRP36, TEKT2, SDF2L1, LIN54, NTRK2, SPP1, PHF8, PLXNA2, DNAI1, USP51, TMEM256, HAP1, GJD2, GAA, LZTR1, HECTD1, TSPAN11, NACAD, S100A14, CCT6B, MAP4K3, LHX4,
ARID5A, OR6B1, NDUFA7, KRTAP3-3, NLRP7, MOB3C, UNC13B, PDHA1, MAPK3, GJD4, ARNT, SEMA5B, PLEKHF1, LAMA3, KRTAP4-6, MFSD8, ARAP3, ACSBG2, POMGNT1, KNG1, CLSTN3, INSC, APC, ENOPH1, CD6,
FOXK1, MMP28, GPR156, EHD4, CEBPE, TF, FAM241B, EFHD1, TBC1D10C, CTSF, MPHOSPH8, NCR2, CERS3, KCTD5, WDR83OS, HTR3A, CPEB4, ZP1, TFAP2E, SLIT1, PCOLCE, B3GNT8, CLK2, ABHD6, RNF213,
POU1F1, MS4A10, BIRC2, LYPD1, PCCA, SPAG9, SFTPA1, CFAP57, POGK, SIRT5, CNP, KRT19, SLC15A3, GTSE1, CHAT, INSYN1, ING5, TMEM129, UCHL1, AJM1, SLC20A1, SLC26A1, TMEM263, CDK8, CAMKMT,
SLC39A5, CCS, PTGER4, DCHS1, KRTAP13-4, PHKG2, PRKCH, ZC3HAV1, MBL2, PCSK1, SNCA, GSTP1, MYH15, PTPRN, NME8, BCKDHB, ST6GALNAC4, CCDC183, TCIRG1, MPST, DIAPH1, EFEMP2, UTP14C, KCNJ8, OR2C3,
H4C3, OR2C1, SIDT2, FN3K, ENDOV, GAST, REEP5, LDB1, ESYT1, CDK5R2, GALNT9, CYP2J2, KCNH4, STXBP5L, APBB3, DCAF12, METTL5, PLA2G4D, ECHDC2, CFC1B, CLDN14, DRD1, HTR7, ACOX3, TCF3,
H1-7, MAIP1, RNF121, SCUBE3, RASL10B, CHI3L2, TCHH, HEATR9, C1orf56, LRCH3, PRMT2IP, C6orf141, TMEM74, SYT7, NCBP3, DDR2, ARPP21, DNAJB14, CDHR4, ZFPL1, PPP2R5B, ATP6V0A1, C2CD3, SLC13A3, TRIM54,
TMEM108, B4GALT2, KRTAP23-1, SARAF, SH3PXD2B, DNAJC7, APPBP2, SSH2, CDK18, KCNJ6, DCUN1D4, VSX1, ARHGEF37, FOXS1, MESD, ARHGAP31, EMP3, CHRM2, GGA2, SUN3, ECPAS, LIPE, SNX22, MCUR1, MAP4,
CD37, LATS2, NIPA2, FHL2, CAPZA2, DLAT, ABCG5, ALOX12, TNC, PRSS38, ESX1, ANXA5, MEST, ESCO1, SPOPL, FGD2, PRAM1, CYP1A2, PGRMC1, DCAF10, IMPDH1, OTUD5, LCN12, RABEPK, C1S,
TNP2, PPP1R3E, PAGE4, RNF223, DALRD3, LIX1L, BLTP3A, MPL, OSGIN1, FANK1, RASGRF2, SFMBT1, RBFOX3, SRD5A1, KIAA1328, TMEM186, TRIM46, SCPEP1, SETD2, ATOSB, QRICH1, DLX4, CTSE, GOLIM4, CHRNA6,
TIMP1, ARMCX4, FBXL14, TRIM43, EPGN, AMIGO2, SLC9A4, A1CF, CEACAM16, CCDC81, SLC2A10, USP27X, MAP1B, S100A9, RCVRN, ST3GAL3, SCARA5, SERINC1, CACNA1S, FAM221B, CD70, MEAF6, HNRNPUL2, TRAF2, EIF3L,
AXIN1, CYP2U1, CD63, CXCL17, MPO, RABAC1, NUP188, NR2C1, RRAD, LRRC73, PLEKHA6, PRDM8, TNNI3K, GDPD1, SMYD5, MKRN1, XPO7, GCC2, CHRNA10, ABCC5, SLC35D3, IQSEC1, KRTAP4-3, TTC16, R3HDM1,
GXYLT1, C1orf115, DOT1L, ABCC3, SMIM29, ISL2, CCDC17, SLC4A1AP, AGBL2, NCKAP5, CAVIN3, SDC1, SLC25A4, DOCK3, SEMA4D, RFXANK, ARFGEF3, ENTPD7, SCGB1D2, OPN5, MAT1A, SNX10, FAM168B, CLDND2, CCNE2,
DCLK1, SGMS1, GARIN4, OR5M9, COL8A1, RICTOR, ARHGEF28, IFNA4, ZNF615, STOML3, CAPS, UBE2D4, TTC21A, PI16, SLC22A11, DNMT3B, ARID5B, NHLH2, SYNGAP1, CD164, ABCA2, DVL3, OPN4, ANKRD39, CES2,
OR9Q1, DACT2, F2RL1, ADAMTSL4, OR10H3, IRX5, CYP1A1, PLA2G2D, RMND5A, NEU1, OR51A2, SCNM1, ACAN, IFIT1B, ZNF599, PXDNL, RASL12, UXS1, PCSK2, GPR137B, SFR1, HNRNPR, PROK1, GRIN3B, ELL3,
SOX13, C19orf33
